Organism: Xenopus laevis
Source: Gene Ontology annotations
Aspect: biological process
Evidence codes: ISS sequence or structural similarity

Genes annotated directly (2):
- cyb561.L (cytochrome b561 L homeolog): acts upstream of or within, ISS
- cybrd1.L (cytochrome b reductase 1 L homeolog): acts upstream of or within, ISS

GO term: ascorbate homeostasis
Any process involved in the maintenance of an internal steady state of ascorbate at the level of a cell.
Identifier: GO:0140576
Parent terms: is a carbohydrate homeostasis
